microRNA set: DDX41
Species: Homo sapiens
Database: miEAA, miRTarBase mature

microRNAs (3):
hsa-let-7b-5p, hsa-miR-484, hsa-miR-16-5p
